HOXB8 (homeobox B8)
Homo sapiens, ChEA3, Enrichr query co-occurrence library

Content: the 300 genes that most often appear with the factor in gene lists submitted for enrichment analysis

Co-occurring genes (299):
HOXB6, HOXB5, HOXB7, HOXB9, HOXB3, HOXB4, HOXA5, HOXB2, HOXC6, HOXC8, HOXC4, NR2F2, BHLHE40, HOXA9, GDF15, HOXC9, HOXD8, EGR1, NR2F1, HOXA7, HOXA10, HOXA3, IRX3, FOS, MSX1,
MECOM, TINAGL1, PXDN, CDKN1A, HOXA2, HMGA2, OSER1, PTP4A3, DDR2, HOXC10, TGFBI, HOXA4, SOX9, FOXC1, SOX4, TBX2, IGFBP5, PITX1, JUN, HOOK2, TWIST1, NCOA3, COL5A1, AURKB, HOXD10,
MRTFA, MEIS1, NRP1, KLF4, ID3, TFAP2A, HOXC5, BMP4, SOX2, PDGFRA, MSX2, COL3A1, MAFB, IGFBP3, WNT5A, MEIS2, TBX3, COL1A1, ACTA2, CCND1, ONECUT2, EFNA2, CCN1, LRIG1, IGF2,
HOXD9, GATA2, THBS1, HOXD3, GATA3, GATD3, MYC, EMP1, PAX2, CYP1B1, LIPG, CXCL10, KIF26B, ZIC2, CEBPD, CCND2, RUNX1, ID1, LEF1, VGF, CDX2, C1QTNF1, FOXD1, LOXL2, COL12A1,
CCN2, SERPINE1, DLEC1, LPAR1, PITX2, PCDH7, TIMP3, DDIT4, RHOB, PLAU, IRX5, DPYSL2, SERPINB8, ALDH1A3, EFNB2, PLPPR3, ATF3, PHLDA1, COL5A2, NR4A2, BCL6, JUNB, EPAS1, EBF1, HAND2,
CD44, SERPINE2, COL1A2, CPA4, HOXA11, FOXC2, TGM2, NT5E, TGFB2, RGS2, PRRX1, PRDM1, DHRS3, MLF2, DLX1, PRSS23, NFIA, HSPB1, HOXB1, TXNIP, FOSB, NPPC, CAV1, COL4A1, SGK1,
BTG2, HOXB13, GATA6, SULF2, PRKCSH, FZD2, OSR2, POLR2D, CCL2, EBF2, DLX2, HOXD1, IGFBP2, PDE4B, HOXA13, UNC5B, FZD9, PCDHB16, LHX1, WNT11, BCL11A, HLX, CHEK2, ADM, GATA4,
PMEPA1, PPARG, ERRFI1, CYP26B1, CSTB, SIX1, CDKN1C, ADAMTS1, DKK1, HOXD11, ETS1, PXMP2, PTGS2, CAMK2N1, CDH11, DUSP4, KLF6, CELSR1, S100A6, TNC, HOXA6, SFRP1, TAGLN, VIM, CA2,
SMIM29, GSN, SHOX2, HOXA1, MAF, FOXA1, DUSP12, HHAT, PROX1, ALX4, HOOK1, PCDHGA5, ADAM12, NFIX, VCAN, FST, GBX2, GAD1, POPDC1, DCN, IGFBP6, BAMBI, CXCR4, CDKN2A, ARID4A,
STC2, HIC1, ID2, CRIP2, FOSL1, FLNC, HEY1, CXXC1, SIM2, TBX1, RUNX2, EGR2, DACH1, HOXC13, RASD1, GAS1, POU3F2, FOSL2, ZFHX3, ETV4, FOXF1, ARL4C, JAG1, VSIG2, DUSP6,
ZEB2, SLC2A3, EPHB3, LOX, BCL2, IRS1, HOXD4, NFATC1, FN1, PDGFC, SLC6A2, FGFR1, FLI1, BGN, FOXQ1, ISL1, IER3, PAX6, BDNF, FSCN1, HOXC11, EFNA1, NDRG1, LHX2, TSHZ1,
COLEC11, PRNP, SKAP1, MRC2, CKB, DLL1, NGFR, ZNF467, ITGB3, MEF2C, SMAD7, EN1, CRABP2, REXO2, SATB2, PBX1, LIF, FADS1, LGALS3, CEBPA, EGR3, IGFBP4, CACNA1A, CITED2
